# U7 snRNP

Organism: Gallus gallus
Source: Gene Ontology annotations
Aspect: cellular component
Evidence codes: IBA biological aspect of ancestor; IEA electronic annotation

A ribonucleoprotein complex that contains the U7 snRNA and is required for the 3'-end processing of replication-dependent histone pre-mRNAs.

Genes annotated directly (1):
- LSM11 (LSM11, U7 small nuclear RNA associated): part of, IBA; IEA

Genes annotated directly: part of, IEA (4):
LSM10, SNRPGP15, SNRPN, SNRPF

Identifier: GO:0005683
Synonyms: snRNP U7
Parent terms: is a small nuclear ribonucleoprotein complex
